# nf-kappab binding

Organism: Homo sapiens
Source: Harmonizome dataset GO Molecular Function Annotations 2015
Set type: molecular function

Interacting selectively and non-covalently with NF-kappaB, a transcription factor for eukaryotic RNA polymerase II promoters. (Gene Ontology, GO_0051059)

Genes (28):
SETD6 BCL10 FOXP3 CDKN2A BRMS1 RELA NFKBIA NPM1 CDK5RAP3 RPS3 FAF1 TAF4B HDAC3 TP53BP2 HDAC2 MTDH PSMA6 APEX1 HIF1AN PPARD COMMD6 ANKRD42 COMMD7 ANXA4 GSK3B
HDAC1 NFKBID RNF25

Link: http://amigo.geneontology.org/amigo/term/GO:0051059
